Cell type: thoracic dorsal root ganglion Endothelin 1 neuron, peripheral nervous system
Species: Homo sapiens
Database: Human Reference Atlas ASCT+B tables
Located in: Thoracic dorsal root ganglion
Organ: peripheral nervous system
References: Giaid (1989) https://doi.org/10.1073/pnas.86.19.7634; https://doi.org/10.1073/pnas.86.19.7634; Haberberger (2019) https://doi.org/10.3389/fncel.2019.00271; https://doi.org/10.3389/fncel.2019.002711

Protein markers (1):
EDN1
